Gene set: GHRL
Species: Homo sapiens
Database: Harmonizome dataset Pathway Commons Protein-Protein Interactions
Description: ghrelin/obestatin prepropeptide. This gene encodes the ghrelin-obestatin preproprotein that is cleaved to yield two peptides, ghrelin and obestatin. Ghrelin is a powerful appetite stimulant and plays an important role in energy homeostasis. Its secretion is initiated when the stomach is empty, whereupon it binds to the growth hormone secretagogue receptor in the hypothalamus which results in the secretion of growth hormone (somatotropin). Ghrelin is thought to regulate multiple activities, including hunger, reward perception via the mesolimbic pathway, gastric acid secretion, gastrointestinal motility, and pancreatic glucose-stimulated insulin secretion. It was initially proposed that obestatin plays an opposing role to ghrelin by promoting satiety and thus decreasing food intake, but this action is still debated. Recent reports suggest multiple metabolic roles for obestatin, including regulating adipocyte function and glucose metabolism. Alternative splicing results in multiple transcript variants. In addition, antisense transcripts for this gene have been identified and may potentially regulate ghrelin-obestatin preproprotein expression. [provided by RefSeq, Nov 2014] (NCBI Entrez Gene Database, 51738)
Link: http://www.ncbi.nlm.nih.gov/gene/51738
Set type: interacting protein
Association: protein-protein associations from low-throughput or high-throughput protein-protein interaction data
Measurement: association by data aggregation

Genes (29):
- ACE2 (angiotensin converting enzyme 2)
- ACHE (acetylcholinesterase (Yt blood group))
- AGRP (agouti related neuropeptide)
- BCHE (butyrylcholinesterase)
- GCG (glucagon)
- GH1 (growth hormone 1)
- GHRHR (growth hormone releasing hormone receptor)
- GHSR (growth hormone secretagogue receptor)
- IGF1 (insulin like growth factor 1)
- INS (insulin)
- LCT (lactase)
- LEP (leptin)
- MBOAT4 (membrane bound ghrelin O-acyltransferase MBOAT4)
- MGAM (maltase-glucoamylase)
- MLNR (motilin receptor)
- NPY (neuropeptide Y)
- PCSK1 (proprotein convertase subtilisin/kexin type 1)
- PLA2G7 (phospholipase A2 group VII)
- PRKCB (protein kinase C beta)
- PTGER3 (prostaglandin E receptor 3)
- PTGIR (prostaglandin I2 receptor)
- SEC11A (SEC11 homolog A, signal peptidase complex subunit)
- SEC11C (SEC11 homolog C, signal peptidase complex subunit)
- SI (sucrase-isomaltase)
- SPCS1 (signal peptidase complex subunit 1)
- SPCS2 (signal peptidase complex subunit 2)
- SPCS3 (signal peptidase complex subunit 3)
- TBXA2R (thromboxane A2 receptor)
- TREH (trehalase)
